Abnormality of the 1st metacarpal (HP:0010009)
Homo sapiens, Enrichr library Human Phenotype Ontology

Set type: genes associated with a phenotype
Resource: http://www.human-phenotype-ontology.org/

Genes (9):
ACVR1, CANT1, GDF5, HOXA13, IHH, NOG, PCNT, SALL4, SETBP1
